NDUFB11
Homo sapiens, Harmonizome dataset Pathway Commons Protein-Protein Interactions

NADH dehydrogenase (ubiquinone) 1 beta subcomplex, 11, 17.3kDa. NDUFB11 is a component of mitochondrial complex I. Complex I catalyzes the first step in the electron transport chain, the transfer of 2 electrons from NADH to ubiquinone, coupled to the translocation of 4 protons across the membrane (Carroll et al., 2002 [PubMed 12381726]).[supplied by OMIM, Feb 2009] (NCBI Entrez Gene Database, 54539)

Link: http://www.ncbi.nlm.nih.gov/gene/54539
Set type: interacting protein
Association: protein-protein associations from low-throughput or high-throughput protein-protein interaction data
Measurement: association by data aggregation

Genes (44):
- ABCB10 (ATP binding cassette subfamily B member 10)
- ABCD3 (ATP binding cassette subfamily D member 3)
- BAG6 (BAG cochaperone 6)
- COXFA4 (cytochrome c oxidase associated subunit FA4)
- CRELD2 (CRELD disulfide isomerase 2)
- CYSTM1 (cysteine rich transmembrane module containing 1)
- EIF4A1 (eukaryotic translation initiation factor 4A1)
- LAMTOR3 (late endosomal/lysosomal adaptor, MAPK and MTOR activator 3)
- NDUFA10 (NADH:ubiquinone oxidoreductase subunit A10)
- NDUFA11 (NADH:ubiquinone oxidoreductase subunit A11)
- NDUFA12 (NADH:ubiquinone oxidoreductase subunit A12)
- NDUFA13 (NADH:ubiquinone oxidoreductase subunit A13)
- NDUFA2 (NADH:ubiquinone oxidoreductase subunit A2)
- NDUFA5 (NADH:ubiquinone oxidoreductase subunit A5)
- NDUFA6 (NADH:ubiquinone oxidoreductase subunit A6)
- NDUFA7 (NADH:ubiquinone oxidoreductase subunit A7)
- NDUFA8 (NADH:ubiquinone oxidoreductase subunit A8)
- NDUFA9 (NADH:ubiquinone oxidoreductase subunit A9)
- NDUFAF3 (NADH:ubiquinone oxidoreductase complex assembly factor 3)
- NDUFB10 (NADH:ubiquinone oxidoreductase subunit B10)
- NDUFB3 (NADH:ubiquinone oxidoreductase subunit B3)
- NDUFB5 (NADH:ubiquinone oxidoreductase subunit B5)
- NDUFB7 (NADH:ubiquinone oxidoreductase subunit B7)
- NDUFB8 (NADH:ubiquinone oxidoreductase subunit B8)
- NDUFB9 (NADH:ubiquinone oxidoreductase subunit B9)
- NDUFC2 (NADH:ubiquinone oxidoreductase subunit C2)
- NDUFS1 (NADH:ubiquinone oxidoreductase core subunit S1)
- NDUFS2 (NADH:ubiquinone oxidoreductase core subunit S2)
- NDUFS3 (NADH:ubiquinone oxidoreductase core subunit S3)
- NDUFS4 (NADH:ubiquinone oxidoreductase subunit S4)
- NDUFS5 (NADH:ubiquinone oxidoreductase subunit S5)
- NDUFS6 (NADH:ubiquinone oxidoreductase subunit S6)
- NDUFS7 (NADH:ubiquinone oxidoreductase core subunit S7)
- NDUFS8 (NADH:ubiquinone oxidoreductase core subunit S8)
- NDUFV1 (NADH:ubiquinone oxidoreductase core subunit V1)
- NDUFV2 (NADH:ubiquinone oxidoreductase core subunit V2)
- NDUFV3 (NADH:ubiquinone oxidoreductase subunit V3)
- PPBP (pro-platelet basic protein)
- SDHB (succinate dehydrogenase complex iron sulfur subunit B)
- SURF4 (surfeit 4)
- TMX1 (thioredoxin related transmembrane protein 1)
- TXNDC5 (thioredoxin domain containing 5)
- UBC (ubiquitin C)
- UQCRB (ubiquinol-cytochrome c reductase binding protein)
